Transcription factor: SNAI1 (snail family transcriptional repressor 1)
Species: Homo sapiens
Database: TFLink, small-scale evidence

Targets (18):
- CDH2 (cadherin 2): inferred by curator [TRRUST]; PMID 29087512, 21796367
- CXADR (CXADR cell adhesion molecule): inferred by curator [TRRUST]; PMID 29087512, 10487759
- FN1 (fibronectin 1): inferred by curator [IntAct_via_DoRothEA, TRRUST]; PMID 29087512, 25314079, 22223884, 24234451
- VDR (vitamin D receptor): inferred by curator [FANTOM4_via_DoRothEA, TRRUST]; PMID 20211142, 20138990, 29087512, 16804902, 15322538
- CCL2 (C-C motif chemokine ligand 2): inferred by curator [IntAct_via_DoRothEA]; PMID 25314079, 24234451
- HBEGF (heparin binding EGF like growth factor): inferred by curator [TRRUST]; PMID 22641673, 29087512
- SNAI1 (snail family transcriptional repressor 1): inferred by curator [ORegAnno, TRRUST]; PMID 29087512, 16617148, 26578589
- FOSL1 (FOS like 1, AP-1 transcription factor subunit): inferred by curator [IntAct_via_DoRothEA]; PMID 24234451, 24029232
- FOS (Fos proto-oncogene, AP-1 transcription factor subunit): inferred by curator [IntAct_via_DoRothEA]; PMID 24234451, 24029232
- FZR1 (fizzy and cell division cycle 20 related 1): inferred by curator [TRRUST]; PMID 19893985, 21081648, 19874710, 20053763, 19179606, 16424022 and 7 more
- CDH1 (cadherin 1): chromatin immunoprecipitation assay, inferred by curator [HTRI, IntAct_via_DoRothEA, TRRUST]; PMID 19893985, 25314079, 24234451, 21081648, 19874710, 20053763 and 11 more
- ERCC1 (ERCC excision repair 1, endonuclease non-catalytic subunit): inferred by curator [IntAct_via_DoRothEA]; PMID 25314079, 24234451
- CCL5 (C-C motif chemokine ligand 5): inferred by curator [IntAct_via_DoRothEA]; PMID 25314079, 24234451
- PEBP1 (phosphatidylethanolamine binding protein 1): inferred by curator [TRRUST]; PMID 29087512, 18477483, 19538137
- THBS1 (thrombospondin 1): inferred by curator [TRRUST]; PMID 19874710, 29087512
- CLDN3 (claudin 3): inferred by curator [TRRUST]; PMID 19874710, 29087512
- CXCL8 (C-X-C motif chemokine ligand 8): inferred by curator [IntAct_via_DoRothEA]; PMID 25314079, 24234451
- TNF (tumor necrosis factor): inferred by curator [IntAct_via_DoRothEA]; PMID 25314079, 24234451
